Organism: Mus musculus
Source: miEAA, GO Annotations indirect mature

microRNAs (2):
mmu-miR-541-5p, mmu-miR-7b-5p

microRNA set: negative regulation of glial cell migration (GO:1903976)
